# regulation of immature T cell proliferation in thymus

Organism: Mus musculus
Source: Gene Ontology annotations
Aspect: biological process
Evidence codes: IEA electronic annotation; IMP mutant phenotype

Any process that modulates the frequency, rate or extent of immature T cell proliferation in the thymus.

Genes annotated directly (3):
- Cd1d1 (CD1d1 antigen): involved in, IMP PMID:11550008
- Ihh (Indian hedgehog): involved in, IEA
- Shh (sonic hedgehog signaling molecule): involved in, IEA

Further genes annotated to more specific terms (8):
- Bmi1 (Bmi1 proto-oncogene, polycomb ring finger)
- Bmp4 (bone morphogenetic protein 4)
- Cdkn2a (cyclin dependent kinase inhibitor 2A)
- Erbb2 (erb-b2 receptor tyrosine kinase 2)
- Foxp3 (forkhead box P3)
- Il1a (interleukin 1 alpha)
- Il1b (interleukin 1 beta)
- Tmem131l (transmembrane 131 like)

Identifier: GO:0033084
Synonyms: regulation of thymic T cell proliferation; regulation of thymocyte cell proliferation; regulation of thymocyte proliferation
Parent terms: is a regulation of immature T cell proliferation
Regulates: regulates immature T cell proliferation in thymus
Child terms with annotated genes: negative regulation of immature T cell proliferation in thymus (5); positive regulation of immature T cell proliferation in thymus (5)
